microRNA set: EPHB-mediated forward signaling
Species: Homo sapiens
Database: miEAA, miRPathDB Reactome mature

microRNAs (24):
- hsa-miR-126-3p
- hsa-miR-133b
- hsa-miR-135a-5p
- hsa-miR-138-5p
- hsa-miR-144-5p
- hsa-miR-145-5p
- hsa-miR-146a-5p
- hsa-miR-200b-3p
- hsa-miR-200c-3p
- hsa-miR-205-5p
- hsa-miR-221-3p
- hsa-miR-224-5p
- hsa-miR-30c-5p
- hsa-miR-31-5p
- hsa-miR-33b-5p
- hsa-miR-4260
- hsa-miR-450a-2-3p
- hsa-miR-4720-5p
- hsa-miR-4799-3p
- hsa-miR-483-3p
- hsa-miR-5572
- hsa-miR-5588-5p
- hsa-miR-584-5p
- hsa-miR-6716-5p
